oxalate transport
Xenopus tropicalis, Gene Ontology annotations

The directed movement of oxalate into, out of or within a cell, or between cells, by means of some agent such as a transporter or pore. Oxalate, or ethanedioic acid, occurs in many plants and is highly toxic to animals.

Identifier: GO:0019532
Synonyms: ethanedioate transport; ethanedioic acid transport; oxalic acid transport
Parent terms: is a dicarboxylic acid transport
Aspect: biological process
Evidence codes: IBA biological aspect of ancestor

Genes annotated directly (2):
- slc26a5 (solute carrier family 26 member 5): involved in, IBA
- slc26a7 (solute carrier family 26 (anion exchanger), member 7): involved in, IBA
